PLAAT4 (Homo sapiens): relations recorded in curated interaction databases

PLAAT4 interacts with BTRC (BioGRID) [PMID 36199071]; CASTOR1 (BioGRID) [PMID 33961781]; CASTOR2 (BioGRID) [PMID 33961781]; CCZ1 (BioGRID) [PMID 33961781]; CCZ1B (BioGRID) [PMID 33961781]; CYLD (BioGRID) [PMID 27279133]; HRAS (HPRD) [PMID 16005186]; HSP90AA1 (BioGRID) [PMID 19234166]; MAVS (BioGRID) [PMID 19734229, 21200404, 21203974, 27312109]; MIOS (BioGRID) [PMID 33961781]; MON1B (BioGRID) [PMID 33961781]; PIK3R3 (IntAct/BioGRID) [PMID 32296183]; PLEKHG3 (BioGRID) [PMID 33961781]; PPP1R9A (BioGRID) [PMID 33961781]; PRKAA1 (BioGRID) [PMID 33961781]; PRKAB1 (BioGRID) [PMID 33961781]; PTGDS (BioGRID) [PMID 22960220]; RMC1 (BioGRID) [PMID 33961781]; RNF123 (BioGRID) [PMID 27312109]; RNF135 (BioGRID) [PMID 27312109]; SDC4 (BioGRID) [PMID 27279133]; SGTA (IntAct/BioGRID) [PMID 25416956, 31515488]; SLC5A3 (BioGRID) [PMID 33961781]; TGM1 (BIND/HPRD) [PMID 15846304]; TNFAIP3 (BioGRID) [PMID 16306043].
PLAAT4 interacts with TRAT1 (BioGRID) [PMID 22607805]; TRIM25 (BioGRID) [PMID 18948594]; UBE2I (BioGRID) [PMID 21203974]; WWOX (BioGRID) [PMID 33961781]; YWHAE (BioGRID) [PMID 22607805].